Organism: Rattus norvegicus
Source: Rat Genome Database disease ontology annotations
Evidence codes: ISO sequence orthology

Genes annotated directly (1):
- Prdm13 (PR/SET domain 13): ISO from ClinVar PMID:25741868

Disease: North Carolina macular dystrophy
A retinal macular dystrophy characterized by limited drusen, larger confluent drusen, or severe colobomatous-like chorioretinal atrophy in the central macular region present at birth that are nonprogressive that has material basis in heterozygous mutation in a DNase I hypersensitivity site on chromosome 6q16 upstream of the PRDM13 gene.
Identifier: DOID:0070439
Synonyms: CAPED; central areolar pigment epithelial dystrophy; central retinal pigment epithelial dystrophy; MCDR1; NCMD; progressive foveal dystrophy
Parent terms: is a retinal macular dystrophy
